Organism: Homo sapiens
Source: miEAA, miRTarBase mature

microRNAs (1):
- hsa-miR-26b-5p

microRNA set: PCOTH
